FoxO signaling pathway
Mus musculus, miEAA, KEGG mature

microRNAs (296):
mmu-miR-1249-3p, mmu-miR-568, mmu-miR-1199-5p, mmu-miR-665-3p, mmu-miR-876-5p, mmu-miR-344d-3p, mmu-miR-301a-3p, mmu-miR-3473a, mmu-miR-152-3p, mmu-miR-1195, mmu-miR-668-3p, mmu-miR-743b-3p, mmu-miR-338-3p, mmu-miR-5127, mmu-miR-709, mmu-miR-96-3p, mmu-miR-140-5p, mmu-miR-878-5p, mmu-miR-672-3p, mmu-miR-466n-5p, mmu-miR-704, mmu-miR-758-3p, mmu-let-7i-5p, mmu-miR-23a-5p, mmu-miR-451a,
mmu-miR-301b-3p, mmu-miR-217-5p, mmu-miR-3087-3p, mmu-miR-22-3p, mmu-miR-381-3p, mmu-miR-342-5p, mmu-miR-138-5p, mmu-miR-212-3p, mmu-miR-21a-5p, mmu-miR-466l-3p, mmu-miR-3065-5p, mmu-miR-466p-3p, mmu-miR-466n-3p, mmu-miR-125a-5p, mmu-miR-465c-5p, mmu-miR-224-5p, mmu-miR-669a-3-3p, mmu-miR-210-5p, mmu-miR-486a-5p, mmu-miR-669m-5p, mmu-miR-196a-5p, mmu-miR-302d-3p, mmu-miR-3084-3p, mmu-miR-211-5p, mmu-miR-449c-5p,
mmu-miR-34a-3p, mmu-miR-1192, mmu-miR-1955-3p, mmu-miR-344c-3p, mmu-miR-542-3p, mmu-miR-494-3p, mmu-miR-142a-3p, mmu-miR-425-5p, mmu-miR-181c-3p, mmu-miR-694, mmu-miR-374b-5p, mmu-miR-669k-3p, mmu-miR-18a-5p, mmu-miR-149-5p, mmu-miR-669f-3p, mmu-miR-467f, mmu-miR-297a-5p, mmu-miR-669a-3p, mmu-miR-106a-5p, mmu-miR-181b-5p, mmu-miR-182-5p, mmu-miR-150-5p, mmu-miR-339-5p, mmu-miR-669h-3p, mmu-miR-466l-5p,
mmu-miR-200c-3p, mmu-miR-291a-3p, mmu-miR-384-3p, mmu-miR-141-3p, mmu-miR-3971, mmu-miR-128-3p, mmu-miR-126a-3p, mmu-miR-181a-5p, mmu-miR-376b-3p, mmu-miR-19a-3p, mmu-miR-495-3p, mmu-miR-207, mmu-miR-466f-5p, mmu-miR-759, mmu-miR-196b-5p, mmu-miR-669c-3p, mmu-miR-541-5p, mmu-miR-1941-5p, mmu-miR-335-5p, mmu-miR-743a-3p, mmu-miR-214-3p, mmu-miR-1194, mmu-miR-302a-3p, mmu-miR-761, mmu-miR-221-3p,
mmu-miR-465b-5p, mmu-miR-378a-3p, mmu-miR-145a-5p, mmu-miR-338-5p, mmu-miR-350-3p, mmu-miR-146a-5p, mmu-miR-127-3p, mmu-miR-222-3p, mmu-miR-365-3p, mmu-miR-3090-5p, mmu-miR-146b-5p, mmu-miR-466b-3p, mmu-miR-133a-3p, mmu-miR-298-5p, mmu-miR-449a-5p, mmu-miR-463-3p, mmu-miR-93-5p, mmu-miR-1188-5p, mmu-miR-706, mmu-miR-208b-3p, mmu-miR-204-5p, mmu-miR-590-3p, mmu-miR-29b-1-5p, mmu-miR-5116, mmu-miR-1897-5p,
mmu-miR-465a-5p, mmu-miR-297b-3p, mmu-miR-20a-5p, mmu-miR-5113, mmu-miR-3098-5p, mmu-miR-106b-5p, mmu-miR-499-5p, mmu-miR-29b-3p, mmu-miR-467g, mmu-miR-10a-5p, mmu-miR-466q, mmu-miR-30c-5p, mmu-miR-377-3p, mmu-miR-34a-5p, mmu-miR-345-3p, mmu-miR-144-3p, mmu-miR-3095-5p, mmu-miR-200b-3p, mmu-miR-329-3p, mmu-miR-23b-3p, mmu-miR-27b-3p, mmu-miR-9-5p, mmu-miR-216c-5p, mmu-miR-3089-5p, mmu-miR-155-5p,
mmu-miR-503-5p, mmu-miR-19b-3p, mmu-miR-295-3p, mmu-miR-592-5p, mmu-miR-2136, mmu-miR-466o-3p, mmu-miR-3082-5p, mmu-miR-31-5p, mmu-miR-654-3p, mmu-miR-5101, mmu-miR-101b-3p, mmu-miR-410-5p, mmu-miR-703, mmu-miR-539-3p, mmu-miR-692, mmu-miR-875-5p, mmu-miR-696, mmu-miR-804, mmu-miR-466h-5p, mmu-miR-3106-5p, mmu-miR-466d-3p, mmu-miR-410-3p, mmu-miR-501-3p, mmu-miR-7001-3p, mmu-miR-1946a,
mmu-miR-362-3p, mmu-miR-669n, mmu-miR-344f-3p, mmu-miR-327, mmu-miR-412-3p, mmu-miR-1b-5p, mmu-miR-34b-5p, mmu-miR-2183, mmu-miR-136-5p, mmu-miR-5125, mmu-miR-3085-3p, mmu-miR-302b-3p, mmu-miR-3074-2-3p, mmu-miR-466c-3p, mmu-miR-346-3p, mmu-miR-3110-5p, mmu-miR-34c-5p, mmu-miR-143-3p, mmu-miR-291b-3p, mmu-miR-208a-5p, mmu-miR-669m-3p, mmu-miR-98-5p, mmu-miR-129-5p, mmu-miR-497a-5p, mmu-miR-466f-3p,
mmu-miR-1927, mmu-miR-17-5p, mmu-miR-203-3p, mmu-miR-433-3p, mmu-miR-3100-3p, mmu-miR-1a-3p, mmu-miR-199a-5p, mmu-miR-369-3p, mmu-miR-697, mmu-miR-139-5p, mmu-miR-103-3p, mmu-miR-449b, mmu-miR-1983, mmu-miR-1958, mmu-miR-130b-3p, mmu-miR-713, mmu-miR-223-3p, mmu-miR-873a-5p, mmu-miR-29a-3p, mmu-miR-29c-3p, mmu-miR-687, mmu-miR-3064-5p, mmu-miR-335-3p, mmu-miR-3473c, mmu-miR-105,
mmu-miR-26a-5p, mmu-miR-466d-5p, mmu-miR-3088-3p, mmu-miR-205-5p, mmu-miR-23a-3p, mmu-miR-27a-5p, mmu-miR-669o-3p, mmu-miR-292a-5p, mmu-miR-29b-2-5p, mmu-miR-16-5p, mmu-miR-296-3p, mmu-miR-1264-3p, mmu-miR-30e-5p, mmu-miR-546, mmu-miR-124-3p, mmu-miR-466j, mmu-miR-132-3p, mmu-miR-466m-3p, mmu-miR-882, mmu-miR-3572-3p, mmu-miR-1898, mmu-miR-151-5p, mmu-miR-122-5p, mmu-miR-148a-3p, mmu-miR-466e-3p,
mmu-miR-340-5p, mmu-miR-7b-5p, mmu-miR-540-3p, mmu-miR-466i-5p, mmu-miR-195a-5p, mmu-miR-199a-3p, mmu-miR-30a-5p, mmu-miR-712-5p, mmu-miR-342-3p, mmu-miR-344f-5p, mmu-miR-23b-5p, mmu-miR-200a-3p, mmu-miR-344-3p, mmu-miR-669b-5p, mmu-miR-101a-3p, mmu-let-7e-5p, mmu-miR-188-5p, mmu-let-7b-5p, mmu-miR-1946b, mmu-miR-185-5p, mmu-miR-27a-3p, mmu-miR-466k, mmu-miR-500-3p, mmu-miR-3057-3p, mmu-miR-452-3p,
mmu-miR-290a-5p, mmu-miR-10b-5p, mmu-miR-125b-5p, mmu-miR-5110, mmu-miR-126a-5p, mmu-miR-344e-3p, mmu-miR-26b-5p, mmu-miR-1896, mmu-miR-208a-3p, mmu-miR-216a-5p, mmu-miR-3471, mmu-miR-294-3p, mmu-miR-15a-5p, mmu-miR-466m-5p, mmu-miR-466a-3p, mmu-miR-1936, mmu-miR-324-3p, mmu-miR-466i-3p, mmu-miR-362-5p, mmu-miR-24-3p, mmu-miR-3071-5p
